microRNA set: Ddx58
Species: Mus musculus
Database: miEAA, miRTarBase mature

microRNAs (6):
- mmu-miR-298-5p
- mmu-miR-3572-3p
- mmu-miR-3058-5p
- mmu-miR-5113
- mmu-miR-546
- mmu-miR-709
